ZNF654 (zinc finger protein 654)
Homo sapiens, ChEA3, Enrichr query co-occurrence library

Content: the 300 genes that most often appear with the factor in gene lists submitted for enrichment analysis

Co-occurring genes (299):
NCOA3 LCOR PDPK1 EGR1 ANKRD12 ZNF292 CPEB4 ATRX HOOK2 CHD9 TMF1 CREBRF EEA1 BHLHE40 COLEC11 MBNL1 DDIT4 JMJD1C BRWD1 RICTOR CDKN1A PHIP ATOSA OSBPL8 RORA
TAOK1 FEM1C RSBN1 XRN1 CCNT2 STAG2 KLHL24 ARHGAP5 NIPBL IL6ST KLF10 BMPR2 ZNF148 INSL6 PIK3R1 TP53INP1 ARRDC3 HYCC2 ZMAT3 DNAJB4 JUN NFAT5 NR3C1 PTEN FOS
ZBTB41 ARID4A PIK3CA MINDY2 NUFIP2 TXNIP ARID4B DUSP12 TSC22D2 WSB1 MBNL2 VEGFA KMT2C ETNK1 ZHX1 WASHC4 ZNF644 FCHO2 ZBTB20 CERT1 PTP4A1 GNPDA1 LNPEP PKN2 GCC2
RB1CC1 DNAJB14 BBX TIPARP PHF20L1 ATP11B SKIL ABCA1 CCNG2 ZFYVE16 HOOK1 ATM INSL3 CPEB2 JUNB NEK7 ARL5B ADM CLK4 LYSMD3 TRAF3 ZEB1 ITPRID2 FNIP1 SREK1
SLC38A2 ATF3 NR1D2 FBXW7 SIRT1 ROCK2 RO60 SGK1 MIER3 AFF4 NRIP1 HIPK3 POLR1G SEL1L TENT4A BTG2 CLOCK PXDN EFNA2 CGGBP1 LPP SERPINB8 ACAP2 TET2 NDRG1
RSF1 PIK3C2A LRIG1 ARID5B CCDC88A TASOR RESF1 PFKFB3 TNPO1 MAP3K2 MXI1 TBL1XR1 SMG1 KDM3A CYLD BTG1 CD44 HNRNPU TTC14 KLF6 CTDSP2 ZMYM2 PAG1 RAB8B HSPA13
CREB1 BRIP1 RASA2 NAMPT BNIP3L FRS2 HECA ERBIN SLC4A7 EDEM3 BCLAF1 DUSP6 UGCG EXOC5 CD2AP BAZ2B SP3 RBPJ USP47 SLC38A1 MDM2 CCDC186 GBE1 DENND1B NAA15
CCNG1 SNX13 LYST ATXN1 PCMTD1 UHMK1 GADD45A RYBP SESTD1 VPS13C KLF12 MAP3K1 SCAF11 SLC5A3 PMAIP1 ZNF91 CEP350 CAMSAP2 SUZ12 AHR AGO2 CHD1 FYN GDF15 ACSL3
INSIG1 SEC24A PPM1A ZEB2 HSPA4L FGD6 RHOB PGAP1 CCL14 PPIG THBS1 DMXL1 FOXN2 USP53 HOOK3 PPP1R12A ZBTB1 JMY ADD3 DUSP5 QKI FBXL3 YOD1 SMAD7 STXBP3
KDM7A ZBTB38 RFX7 REV3L BCL6 UBE2W PHF3 OTUD4 FNDC3A MXD1 STRN3 MORC3 SMIM29 PJA2 SHOC2 SESN3 DCP2 KLF4 HELZ PTPN18 TBC1D23 ZBTB10 IRS2 TSC22D3 PHLDA1
SECISBP2L HHAT ZC3H6 PTBP2 FAR1 TAB3 MEF2C VAMP4 SEC62 RRM2B HBEGF JAK2 SAMTOR DDR2 SESN2 SENP6 SLC25A36 ID2 TRPS1 TCF7L2 KIF5B RIOK3 CDC50A ZC3H12C MKLN1
GLS2 PRPF40A GNA13 KLHL28 SOS2 UBA6 AURKB GABPA RAB11FIP2 VLDLR RALGPS2 BPTF SCAMP1 SRCAP CCSER2 DST PHC3 SNX16 HSPH1 ZNF638 LDLR MYLIP OXR1 ZBTB11
